# decreased nucleosome occupancy at 5S rRNA genes

Organism: Schizosaccharomyces pombe
Source: PomBase single-locus phenotype annotations

A cellular process phenotype observed in the vegetative growth phase of the life cycle in which nucleosome occupancy is lower than normal at the portion of ribosomal DNA encoding 5S rRNA. Nucleosome occupancy measures the tendency for DNA in a given region to be packaged into nucleosomes.

Genes whose perturbation gives this phenotype (1):
- bqt4 (integral nuclear inner membrane protein Bqt4): bqt4delta (deletion, Other) PMID:25798942

Identifier: FYPO:0005915
Synonyms: decreased nucleosome occupancy at 5S rRNA genes during vegetative growth; decreased nucleosome occupancy in 5S rRNA genes; reduced nucleosome occupancy at 5S rRNA genes
Parent terms: is a decreased nucleosome occupancy
